Organism: Homo sapiens
Source: Harmonizome dataset GAD Gene-Disease Associations
Set type: disease
Association: gene-disease associations curated from genetic association studies
Measurement: genetic association by data aggregation from genome-wide association and other genetic association studies

Genes (15):
- KIR2DL2 (killer cell immunoglobulin like receptor, two Ig domains and long cytoplasmic tail 2)
- KIR3DS1 (killer cell immunoglobulin like receptor, three Ig domains and short cytoplasmic tail 1)
- KIR2DS1 (killer cell immunoglobulin like receptor, two Ig domains and short cytoplasmic tail 1)
- KIR2DS4 (killer cell immunoglobulin like receptor, two Ig domains and short cytoplasmic tail 4 (gene/pseudogene))
- HLA-C (major histocompatibility complex, class I, C)
- KIR2DL4 (killer cell immunoglobulin like receptor, two Ig domains and long cytoplasmic tail 4)
- KIR2DL3 (killer cell immunoglobulin like receptor, two Ig domains and long cytoplasmic tail 3)
- KIR2DS3 (killer cell immunoglobulin like receptor, two Ig domains and short cytoplasmic tail 3)
- KIR3DL2 (killer cell immunoglobulin like receptor, three Ig domains and long cytoplasmic tail 2)
- KIR2DL5A (killer cell immunoglobulin like receptor, two Ig domains and long cytoplasmic tail 5A)
- KIR3DL1 (killer cell immunoglobulin like receptor, three Ig domains and long cytoplasmic tail 1)
- KIR2DS5 (killer cell immunoglobulin like receptor, two Ig domains and short cytoplasmic tail 5)
- KIR3DL3 (killer cell immunoglobulin like receptor, three Ig domains and long cytoplasmic tail 3)
- KIR2DS2 (killer cell immunoglobulin like receptor, two Ig domains and short cytoplasmic tail 2)
- KIR2DL1 (killer cell immunoglobulin like receptor, two Ig domains and long cytoplasmic tail 1)

Set: carcinoma, hepatocellular; hepatitis c, chronic; liver cirrhosis; liver neoplasms; recurrence
disease cluster belonging to disease group cancer (Genetic Association Database)
